Organism: Mus musculus
Source: MSigDB 2026.2.Mm, GO biological process

Members (7):
- Ahnak (AHNAK nucleoprotein)
- Anxa2 (annexin A2)
- Casp7 (caspase 7)
- Myh9 (myosin, heavy polypeptide 9, non-muscle)
- Rab3a (RAB3A, member RAS oncogene family)
- S100a10 (S100 calcium binding protein A10 (calpactin))
- Sytl4 (synaptotagmin-like 4)

Set: GOBP_REGULATION_OF_PLASMA_MEMBRANE_REPAIR
regulation of plasma membrane repair
Exact source: GO:1905684
